# ciliary rootlet

Organism: Macaca mulatta
Source: Gene Ontology annotations
Aspect: cellular component
Evidence codes: IBA biological aspect of ancestor; IEA electronic annotation

A cytoskeleton-like structure, originating from the basal body at the proximal end of a cilium, and extending proximally toward the cell nucleus. Rootlets are typically 80-100 nm in diameter and contain cross striae distributed at regular intervals of approximately 55-70 nm.

Genes annotated directly (1):
- ODAD3 (outer dynein arm docking complex subunit 3): is active in, IBA

Genes annotated directly: located in, IEA (7):
- CROCC (ciliary rootlet coiled-coil, rootletin)
- KIF5A (kinesin family member 5A)
- KIF5B (kinesin family member 5B)
- KIF5C (kinesin family member 5C)
- PJVK (pejvakin)
- PSEN1 (presenilin 1)
- SPAG5 (sperm associated antigen 5)

Identifier: GO:0035253
Synonyms: cilial rootlet; cilium rootlet
Parent terms: is a cellular anatomical structure; part of cytoskeleton; part of cilium
